vacuolar proton-transporting v-type atpase complex
Homo sapiens, Harmonizome dataset GO Cellular Component Annotations

A proton-transporting two-sector ATPase complex found in the vacuolar membrane, where it acts as a proton pump to mediate acidification of the vacuolar lumen. (Gene Ontology, GO_0016471)

Link: http://amigo.geneontology.org/amigo/term/GO:0016471
Set type: cellular component
Association: gene-cellular component associations from curated gene annotations
Measurement: association by literature curation

Genes (11):
- ATP6V0D1 (ATPase H+ transporting V0 subunit d1)
- TCIRG1 (T cell immune regulator 1, ATPase H+ transporting V0 subunit a3)
- ATP6V0A2 (ATPase H+ transporting V0 subunit a2)
- ATP6V1G1 (ATPase H+ transporting V1 subunit G1)
- ATP6V1G2 (ATPase H+ transporting V1 subunit G2)
- ATP6V0A4 (ATPase H+ transporting V0 subunit a4)
- ATP6V0A1 (ATPase H+ transporting V0 subunit a1)
- ATP6V1B1 (ATPase H+ transporting V1 subunit B1)
- ATP6V1F (ATPase H+ transporting V1 subunit F)
- ATP6V1G3 (ATPase H+ transporting V1 subunit G3)
- ATP6V0D2 (ATPase H+ transporting V0 subunit d2)
